Organism: Gallus gallus
Source: Gene Ontology annotations
Aspect: cellular component
Evidence codes: IBA biological aspect of ancestor; IEA electronic annotation; ISS sequence or structural similarity

Genes annotated directly (3):
- VPS50: part of, IEA; ISS; IBA
- VPS51 (VPS51 subunit of GARP complex): part of, IBA; IEA; ISS
- VPS53 (VPS53 subunit of GARP complex): part of, IEA; ISS

GO term: EARP complex
A quatrefoil tethering complex required for endocytic recycling.
Identifier: GO:1990745
Parent terms: is a protein-containing complex; part of recycling endosome
